Transcription factor: BCL11B (BCL11 transcription factor B)
Species: Homo sapiens
Database: ChEA3 tissue library, heart
Content: genes co-expressed with the factor in samples of this tissue

Co-expressed genes (300):
AGBL5, RPL37, GLCCI1, SUMO2, RPL41, RPL36A, FOXJ1, RPL31, CLDN19, RPL35A, TMEM92, NSUN7, DPP10, RPA3, RPS27A, RPL34, RP11-315D16.2, SNRPD1, SOX11, RPS14, CLUL1, MARVELD2, TMA16, RPS23, SET,
ARID3A, UNC93A, TRIM59, SRSF12, GPR37, RPS6, SNRPB2, RPL22, EME1, SLC19A1, NKAIN4, PRSS16, PARD6B, SLC6A15, RPL38, MED15P9, SNRPF, TSPAN6, RPS19, RUMY4, SUPT3H, C2orf15, DOC2A, CENPW, PCDHA12,
CETN3, RPS29, OTX2, LSM8, CASKIN1, RPL15, GID8, RP11-38O23.4, RPS6KA6, ELAVL2, RAD51, NOG, XKR6, HDAC2, RPL27A, RPL37A, MNX1, TMEM200B, TRMT112, EPCAM, EPSTI1, EGFL6, HNRNPA0, TBCA, RPL14,
NUFIP1, PITX1, FOXQ1, THG1L, S100A14, PROSER2, KCNK12, COPG2, GATC, RPLP1, DMRTA1, RSPO2, SVBP, B3GNT4, CLDN10, KCNMB4, CCT4, RAD9A, RPS28, RSPH9, CHRM3, GPR83, PKIB, SPINT2, NSA2,
HNRNPF, UBA52, LRRC75A, TVP23A, CIMIP2A, HOXA13, WNT16, RPS26, APOC1P1, DMRTA2, STK24, CCDC152, CXCL14, RP11-758I14.3, KCNH8, GPR87, NAP1L1P3, CAPN12, CMTM7, GULP1, SH2D7, TMEM97, PRICKLE4, RPS2P7, PRPF40A,
RPL10AP6, RP11-1099M24.7, KMO, DBF4, P2RY11, RPL23AP31, SLC30A8, B3GAT2, CRH, CCDC74BP1, AL928654.7, S100Z, NEUROD1, METAP2, RPL36, MIS18A, TTC22, TXNDC17, SNRPG, ATP12A, CABP7, MMACHC, SNX6P1, DEGS2, FSCN3,
BEX5, TNFSF15, PFDN4, RPS15A, RNASEK-C17orf49, HOXD11, LSM6, AC009245.3, RPS20, NUDT17, ZCCHC9, ERN2, USP27X, H3-3A, BRF2, PABPC4L, ITGB3BP, ARG2, RPL31P11, RP11-341N2.5, HPGD, CATSPERH, ATP6V1C2, DDTL, CTD-2192J16.22,
SST, SAMD11, EIF3E, MTATP8P1, PABPC3, RP11-290O12.1, HPCA, EMX1, VPS72, TOMM22, NODAL, SYCE1L, NACA4P, RP11-312J18.5, RP11-356M20.2, EIF5AL1, AGPAT4, RIMS2, MAGEA3, PDGFA, LDLRAD2, GATA3, POU5F1B, CST4, TFAP2A,
XAGE2, EIF3F, SNX22, DEFA6, KCNH5, CDCA4, SKP2, CENATAC, CYRIB, RPS3, C1orf56, RPL23AP57, NPC2, GTF2IRD1P1, RPL23AP61, GPR37L1, MDGA2, PTRHD1, PCDH8, CTD-2062F14.2, CALY, SERINC5, SELENOH, NR0B1, FZD3,
GRIN3B, GSTA2, CLDN22, ZWILCH, PCDHA1, NSUN5P2, NUDT11, CORO2A, NECTIN4, RP11-468E2.2, RPL23AP38, DLX6, RPL17-C18orf32, KANK4, QPRT, FOXP3, JPT1, PCDH11Y, CNTD1, SOWAHA, GDF3, GMPS, FGF23, NSUN5, NAALAD2,
RPS21, RNF39, RPL32, RYBP, DMRT1, BLOC1S4, CCDC59, DRC12, RPL12P13, IVNS1ABP, CNIH4, P2RX5-TAX1BP3, EXOSC8, ABT1, CLEC1B, CAMLG, EGFL8, ZBED2, GJB1, NUDCD2, CTBP2, LYRM4, KLLN, GCC1, SERP1,
APOC1, PDZD7, RP1-296G17.3, CFDP1, RAE1, COMMD6, OCLN, SRP72, YEATS4, RHNO1, CXADR, CELF4, PCDHA5, SEPTIN6, DLX4, CPN1, DLX5, AJAP1, RBIS, ENY2, NET1, PRAC1, NEUROD2, ERP29, RPL23
